Organism: Mus musculus
Source: Gene Ontology annotations
Aspect: biological process
Evidence codes: IBA biological aspect of ancestor; IDA direct assay; IEA electronic annotation; IMP mutant phenotype

Genes annotated directly (4):
- Dscam (DS cell adhesion molecule): involved in, IMP PMID:19945391; IBA; IEA
- Ext1 (exostosin glycosyltransferase 1): acts upstream of or within, IMP (part of neuron development) PMID:21743013
- Dscaml1 (DS cell adhesion molecule like 1): involved in, IMP PMID:19945391; IBA; IEA
- Tnn (tenascin N): involved in, IDA PMID:12812753

Genes annotated directly: involved in, IBA (10):
Bsg, Cntn5, Cntn6, Emb, Myot, Mypn, Nexn, Nptn, Nrcam, Prtg

GO term: dendrite self-avoidance
The process in which dendrites recognize and avoid contact with sister dendrites from the same cell.
Identifier: GO:0070593
Synonyms: dendrite repulsion
Parent terms: is a neuron recognition
